Exudative retinopathy
Homo sapiens, DisGeNET, curated associations

UMLS: C0154832
Class: Disease or Syndrome

Associated genes (4):
- RCBTB1 (RCC1 and BTB domain containing protein 1): score 0.41; GENOMICS_ENGLAND; 1 papers
- CTC1 (CST telomere replication complex component 1): score 0.40; CTD; 1 papers
- NDP (norrin cystine knot growth factor NDP): score 0.35; ORPHANET; 1 papers
- CRB1 (crumbs cell polarity complex component 1): score 0.30; CTD; 1 papers
